# UDP-glucose 4-epimerase activity

Organism: Saccharomyces cerevisiae S288C
Source: Gene Ontology annotations
Aspect: molecular function
Evidence codes: IBA biological aspect of ancestor; IDA direct assay; IEA electronic annotation; IMP mutant phenotype; RCA reviewed computational analysis

Catalysis of the reaction: UDP-glucose = UDP-galactose.

Genes annotated directly (1):
- GAL10 (bifunctional UDP-glucose 4-epimerase/aldose 1-epimerase): enables, IMP PMID:14158615; IDA PMID:14764091; IEA; IBA; 1 more

Identifier: GO:0003978
Parent terms: is a racemase and epimerase activity, acting on carbohydrates and derivatives
